Organism: Homo sapiens
Source: Harmonizome dataset GeneSigDB Published Gene Signatures
Set type: PubMedID
Association: gene-PubMedID associations by PubMedID of publication reporting gene signature
Measurement: association by data aggregation

Genes (17):
APPBP2, ATAD2, BABAM2, CENPN, INSIG1, KLK2, KLK3, MALT1, OSR2, PDE9A, PDIA5, PIK3R1, RAB3B, SOCS2, TNFRSF10B, UAP1, VEGFA

Set: 19351846-SuppTable5
Study: PMID:19351846
Link: http://genesigdb.org/genesigdb/signaturedetail.jsp?signatureId=19351846-SuppTable5
